Organism: Homo sapiens
Source: ChEA3 tissue library, liver
Content: genes co-expressed with the factor in samples of this tissue

Co-expressed genes (299):
JMJD7-PLA2G4B, ZNF862, MZF1, PILRB, ENGASE, CRIPAK, GIGYF1, TMEM198B, TUBGCP6, GOLGA8B, TRIM26, LENG8, TYK2, NSUN5P1, HEXD, TSC2, TEPSIN, ZMIZ2, MBD6, KAT2A, ARHGEF10L, STAG3L5P, AHSA2P, RNF207, FAM193B,
PAN2, NPIPB3, ARHGEF40, PLXNB1, SNRNP70, PARP10, MAN2C1, LZTR1, INO80E, MUM1, GAK, AKT2, ZNF76, PNPLA7, GOLGA2P5, D2HGDH, ADAMTS10, SLC9A8, PSD4, NRBP2, TRIM66, MLXIPL, TNS2, CDK5RAP3, EML3,
ZNF276, GSDMB, CBX7, MYO18A, DCAF8, HIP1R, RANBP10, GGA1, APBB3, RXRB, PPP1R13B, MYO15B, ANO8, CLASRP, PLEKHA6, DNAH1, TMEM184A, HDAC10, RP11-231C14.4, TSPOAP1, GTF2IP20, CTSZ, IRF3, SH2B1, NPIPB11,
RECQL5, MAU2, ZBTB7B, STAT2, BTN3A1, ATG16L2, NEIL1, NPIPB5, PABPC1L, FHIP1B, TNFRSF14, MT-ATP6, SRCIN1, ABCA2, TNFAIP2, CRTC2, TMEM63A, GOLGA6L5P, MT-CYB, RGL2, SF1, STX16, PHYKPL, PPP1R12C, NPIPA1,
HDAC6, TMEM175, SEC31B, PLA2G6, INPP5E, ERBB3, CYTH1, LMNTD2, CLK2, CROCC, TBC1D17, UBAP1L, TPCN1, SELENOO, TRPV1, PITPNM2, POLM, SLC38A10, IDUA, MYH14, ATF6B, ACAD10, FAAP100, TBC1D8, LRP5L,
FHIP2B, TMEM259, SPATA13, RP11-206L10.2, PPP6R2, PRKD2, GRIPAP1, UVSSA, MICAL3, KIFC2, AGAP6, TTLL3, RUSF1, CIRBP, RGL3, SAFB2, IFFO1, GTF2IP13, MAPK8IP3, ARHGEF1, AC093162.5, UBA7, LTB4R, ZNF444, PPIL2,
PRPF3, WDR97, CXXC1, MT-ND4, ZXDC, PRR14, OGFR, GLI4, LTBR, ZBTB48, PLIN5, RP5-966M1.6, ANKRD24, PER1, ZC3H3, MGRN1, CPSF7, GAA, MRNIP, ABCC3, DENND4B, FLYWCH1, POGZ, ZDHHC8, PHKA2,
VAMP1, DCST2, TSNARE1, NPEPL1, SGSM2, TRIM56, LPIN3, ZNF512B, MATCAP1, ARAP1, ALS2CL, SS18L1, BICRA, NISCH, AC093838.4, PARP3, TAF1C, NOXA1, LTBP3, USF2, SYMPK, SRRM2, FAM229A, SKIC2, LIMS2,
HSF4, WASH2P, CHRD, INTS3, RBM6, NLRC5, GSDMD, NFATC2IP, MIB2, TMCO4, AGAP3, RFX1, WDR90, TAPBP, SLC22A5, REXO1, FBRSL1, FZR1, ZFTRAF1, TICAM1, PCED1A, KCNC3, AMY2B, PLIN4, CCDC17,
SLC12A9, LRCH4, CDK10, TJAP1, ADAMTSL4, DPP9, ATP2B2, PLXNB2, CAMKK2, BTN3A3, MT-CO3, UCKL1, SHROOM1, TPPP, DELE1, MT-ND2, EPN1, RNF213, TAFAZZIN, IL4R, CTDSP1, ECHDC2, CLCN7, SLC17A9, BDH1,
HOOK2, CIMAP1B, RP11-5A19.5, RTEL1-TNFRSF6B, ZNF384, SLC25A28, SMARCC2, LY6G5B, NGEF, CHKB-CPT1B, DGLUCY, SYNPO, LRRC75B, SH3BP2, IL11RA, STK36, SLC25A29, FCSK, APOL1, KIFC3, AVIL, MT-ND1, TBC1D3L, KIF12, CLSTN3,
CC2D1A, CD74, MAP3K14, WASH5P, TTC31, WASH6P, LTBP4, TUT1, SLC17A4, PLA2G4B, TRIM41, ASIC3, ZMAT1, BCL3, GABBR1, TNRC6A, SH3GL1P3, PLCB2, DHX16, PML, OR2I1, POU5F1P3, RNPEPL1, ZKSCAN1

Transcription factor: STAT6 (signal transducer and activator of transcription 6)
